Human papillomavirus 117 E7
Homo sapiens, Enrichr library Virus-Host PPI P-HIPSTer 2020

Set type: human proteins that interact, or are predicted to interact, with a virus or viral protein
Resource: http://phipster.org/

Genes (9):
ARHGEF4 ESR1 GRB2 STAT3 VHL SRC VARS1 VHLL STAT1
